Therapeutic Target Database, clinical trial target

Drugs by highest clinical status
Phase 3: Vercirnon (modulator)
Phase 1: CCX-025 (antagonist); CCX507 (antagonist); MLN-3126 (antagonist)

Function: Subsequently transduces a signal by increasing the intracellular calcium ions level. Receptor for chemokine SCYA25/TECK.
Class: GPCR rhodopsin
Synonyms: Gprotein coupled receptor 28; GPR96; GPR28; GPR-9-6; G-protein coupled receptor 28; CDw199; CCR-9; CCCKR9; CC-CKR-9; CC chemokine receptor type 9; CC CKR9; C-C CKR-9
Gene: CCR9
Target: C-C chemokine receptor type 9 (CCR9)
